# bHLH transcription factor binding

Organism: Drosophila melanogaster
Source: Gene Ontology annotations
Aspect: molecular function
Evidence codes: IDA direct assay; IPI physical interaction

Binding to a basic Helix-Loop-Helix (bHLH) superfamily of transcription factors, important regulatory components in transcriptional networks of many developmental pathways.

Genes annotated directly (3):
- gce (germ cell-expressed bHLH-PAS): enables, IPI with tai PMID:30455350
- sens (senseless): enables, IDA PMID:16624856
- tx (taxi): enables, IDA PMID:8196652

Identifier: GO:0043425
Parent terms: is a DNA-binding transcription factor binding
